Organism: Homo sapiens
Source: Enrichr library Rummagene signatures
Set type: gene sets mined from supplementary tables of open-access papers
Resource: https://rummagene.com/

Labelled down (1430):
FTH1, SLC39A10, MRPL42, LGALS1, COPS9, MRPL36, CFAP36, PIN1, DAD1, TRAPPC2L, SLAMF1, BBIP1, SS18L2, NHERF1, ATP5F1C, ESD, CFL1, SEC14L1, FGFR1OP2, ELOC, COX17, PDCD7, MRPL13, THYN1, TIMM17A,
MRPL40, NTAN1, PAFAH1B3, IVNS1ABP, SSBP1, CCNA2, CAPZB, TMEM205, OCIAD1, ITM2C, TRAPPC1, PRC1, RPL18A, CDK2AP2, PTTG1, RPLP0P6, TXNL4A, CNPY3, SUZ12, TIMM10, SATB1, MTLN, PDCD10, NCF4, RNF187,
MRPL21, LSM7, BARD1, YEATS4, DBI, POLR2E, POLR1D, ASF1B, COA3, MRPL41, INPP4A, CCL18, MRPS7, NDUFB2, CD53, CNBP, TMEM208, NDUFC2-KCTD14, EMC4, GYPC, MAP7D1, CDKN2A, PHLDA1, NDUFS6, PSMA4,
CCDC57, NSA2, FCER1G, TNFSF12-TNFSF13, HNRNPCL1, RPL37AP8, SMCO4, EID1, PSMA1, ECI2, TEX30, ESYT2, DDX46, ARPC4, ACLY, GLIPR2, PDZD11, DIAPH1, PARP1, PRF1, MFHAS1, RPL12, RPL36AL, POLR1H, LPCAT4,
ARL2, RPLP2, MAGOH, EIF5A, CTDNEP1, TFPT, STMP1, POLR3K, ECH1, RPL27, TOMM22, SKAP1, MANF, HNRNPK, SH2D2A, CYBA, ACAP1, FAM3C, UBE2T, CUEDC2, FAM174C, EIF2A, SDF4, THEM4, MRPS25,
NDUFA13, RPLP1, APRT, LSM5, HNRNPR, CELF2, MAD2L2, SNX20, FDXR, MRPS21, DDB2, PTDSS1, UBL5, E2F4, HNRNPA0, HTRA2, ST3GAL1, AKR7A2, CHCHD7, EXOSC4, COMMD1, CTNNBIP1, SELENOW, ERCC1, TMEM123,
MRPL20, WDR1, PAICS, TMEM167A, POP7, BCL2L1, DDX21, TIMCC, CNN2, MRPL12, NASP, AP2S1, PTBP3, ILK, UQCRQ, SFT2D1, RBM3, HSPB1, ADH5, GCHFR, EIF6, FAU, SNRPE, NDUFB4, PTTG3P,
TMEM18, IMMT, TUFM, MRPL57, TPRKB, CENPV, DDTL, MYL12B, ADRM1, FASN, TMC6, PGAM4, FURIN, ETS1, IAH1, TMEM14DP, OLA1, SMC2, ADA, ANP32E, ERI1, UBA2, POLR2J2, CDC20, VDAC2,
PTPN1, LAIR1, SRSF10, PRKDC, RPS13, TBCA, NBDY, IQGAP2, NXT1, KDELR1, CDCA4, UCP2, SNRPF, UFC1, PNN, ZC3HAV1, EEF1E1, TMOD3, PPA2, RFLNB, ATP5MC2, ZNRD2, MPC2, HLA-DRB4, MED11,
APOBEC3B, SLC25A1, RHOG, RANGRF, ASL, SNRPD2, IFI27L2, VDAC3, PHPT1, NDUFC1, ATP5F1D, ADGRE2, ERO1A, GMFG, ATP5PF, PSMB5, PGM1, TMC8, CBX1, PSMA7, AK2, REXO2, GLO1, FERMT3, FANCI,
CALM1, RBMX2, CSNK2B, LSM6, PMF1, FAM219B, EIF4G1, RPL24, SLX9, DGUOK, TMA7, FMNL1, EIF2S2, HSPA8, P4HB, WASHC3, NPM1, SGSM3, CCT3, TMEM160, MATK, TMSB10, PIN4, MLF2, PSMB6,
LMO4, RPS19BP1, DNMT1, MEI1, CHCHD2, EIF3I, HMGB1, CEP55, DCTN3, BAK1, SRP72, CLTA, NDUFS5, CLSPN, CCR5, MYH9, PLPBP, RPL28, AHCYL1, PSMA2, BAZ1A, BHLHE40, YWHAQ, RPA2, CYB5B,
COX5A, BUB3, AMD1, BOLA3, AKR7A3, STIP1, ARHGDIA, METTL9, MRPL11, COX8A, DPM3, HLA-DQB2, RRP7A, RNF167, CCDC167, EIF2S1, RALBP1, PARK7, PSMA5, SSR4, GPRIN3, TXN, ZWINT, ATP5F1A, ISOC2,
MKNK1, TADA3, NDUFC2, SERF2, HAX1, ETHE1, HNRNPC, SMAP1, RRM1, AGTRAP, CMTM6, GUK1, ELP5, CD70, UNC13D, A1BG, PSMB2, MACF1, CD27, IFITM3, HIGD2A, BBLN, RPL37A, LMNB2, ARPC3,
TPM3, MRPS12, GPATCH4, DPY30, NSD1, LAMTOR4, RRP7BP, SYTL3, PRELID3B, PHGDH, TMEM134, LSM3, MLX, UQCRC2, ORMDL2, CENPH, ATP5PB, RPS5, EIF3K, UBE2L3, METAP2, UBL4A, GTF2A2, FXR1, COTL1,
PTPRN2, RFC4, CHCHD2P9, BCL7C, PFN1, IDH2, GADD45GIP1, RMI2, HLA-DRB5, VAMP8, GZMB, COX6B1, RFC2, GTF2H5, PA2G4, HPRT1, CCNB1IP1, MGMT, MKNK2, MYBL2, MGST3, ITGB3BP, CDC26, TNFSF8, ATAD5,
KXD1, NUDT22, MRPL43, NME1, SRRM1, CD52, ATP5MGL, MMP25, DTD1, RPL19, SRP14, TMED3, NUP62, NCOR2, MMAB, TPX2, RNF126, UBE2L5, PPP1CA, SNRPC, HDDC3, RABL6, TWF2, COX7A2P2, CHCHD1,
ATP1B3, PCBP1, TCEAL8, EEF1D, GBP3, HNRNPM, ARPC5L, MICOS10, CLIC1, FIBP, COA4, UBXN11, FBXW5, OXLD1, LSM10, SPOCK2, CENPK, LZIC, CAPZA1, SLBP, POLR2J, CCDC124, PRKD2, LRIF1, SNU13,
HP1BP3, DNAJC19, AHCY, SLC25A11, TSR3, CD99, COPE, CD48, IMP4, NCOA4, MRPL28, PSMB7, CHEK1, PPP2R1A, SNRPD3, THEMIS, RRBP1, CWC15, MRPL55, DNAJC21, POLR2I, CTSC, PGLS, IGBP1, ACP1,
FAH, ADGRE5, IGBP1C, ELOB, MOB1A, CENPU, ACTB, MTPN, CYCS, RTRAF, COX5B, NUCB2, MRPL22, TXN2, SNX10, VDAC1, PPDPF, CISD1, AKR7L, ANXA11, PDE6G, STX16, MYCBP, KCNAB2, COX7A2L,
HLA-DRB1, PSMG3, ATP2A3, NDUFS7, HIRIP3, ALKBH7, SNX17, ATP5MF, TMEM256, ITGB2, APEX1, ILF2, NDUFB10, CDCA5, RHNO1, MPST, HCFC1R1, ECHS1, NDUFB11, WSB1, LMAN2, AIP, GNG5B, MIIP, MCM4,
POLR2J3, NDUFA1, ERG28, CNPY2, XBP1, HPCAL1, RPL36A, YIF1A, SPACDR, SRI, DCTN2, GNG5, BRI3BP, ARID1A, ERP29, VPS51, UQCRFS1P1, FKBP11, DDIT4, ERH, YDJC, AKNA, TMEM107, PNRC2, RPLP0,
PDE4A, SYNCRIP, DNAJC15, TNFAIP8, TIMM8B, HMGN1, TCF19, HNRNPDL, NAA10, ERGIC3, CEP57, CD8A, NUTF2, AP3S1, GALK1, RAB1C, PTP4A1, ZDHHC12, BCAP31, PRPF38A, EIF4A3, CHD4, SMC3, SNRPD1, TOMM20,
SKA2, MTDH, SLC16A3, UBB, DPYSL2, EIF5B, PGGHG, AURKAIP1, PHF19, GPSM3, OAZ2, CCDC28B, IPO5, PSMB3, AK4P3, MCM7, CHMP4BP1, ATP5F1B, NR1H2, CNIH4, HMCES, RAB5C, RPS12, NUDT5, HEBP2,
PPP1R18, MRPL9, NAXE, SSR2, NDUFA8, RER1, ENY2, DSTN, CKLF, CMTM7, SRPK1, ATP5IF1, NFATC2IP, CD47, RPL13, PCMT1, STN1, KNL1, SPC24, KIFC1, CENPN, RACGAP1, TMEM141, REX1BD, EBPL,
RPL37, PCBD1, PSME1, ARHGAP11A, AP3D1, DNAJC8, STUB1, DYNLRB1, RPL27A, NOL7, AP1S1, CCT8, STK32C, WASF2, NELFE, DDX39A, GPX4, SAP18, TXNIP, TP53, ALYREF, PFDN4, MYL6, CTSW, CD248,
TMEM126A, UQCRC1, ROMO1, UBE2M, AKR1A1, NUDCD2, VAMP5, STOML2, RPL11, NEDD8, FKBP3, CCT4, CORO1A, SIVA1, RPL29, RAB10, SNRNP70, PFDN2, UCHL3, ACTR1B, PRRC2A, SELENOH, EWSR1, TMUB1, PKN1,
NUDT21, TECR, NDUFB6, RAC1, RPL36, VKORC1, TAF1D, RAP1A, RPS6KA1, TAGLN2, BTF3L4, TRIR, EIF4H, MRPL16, POLD2, COMMD7, RNH1, NDUFS3, SHARPIN, EMD, SMARCA4, APPL1, RNASEH2C, ATF4, HCLS1,
TRMT112, CAPNS1, PDCD6, TMEM109, GGA1, SRSF4, NUP50, LAIR2, TRPV2, SNRPA, KIF2A, LAMTOR1, ZNF524, SNX5, BABAM1, RAB7A, LAGE3, MCM5, PPIB, HMGN2, UBA52, TMEM50A, SNF8, ANKRD44, PYCARD,
GPKOW, MRPS26, KCTD20, SREBF2, RAB8A, PSMC3, RALY, CAMK1, RTF2, MCUR1, FTL, MALSU1, RBM17, TLN1, HAUS1, RPS18, COA6, CAP1, KRT7, AUP1, DHCR24, IL10RB, CBR3, IL18R1, UHRF1,
TRAPPC6A, RPL4, THRAP3, NSMCE1, ANAPC16, PFKL, RBBP7, SRP19, SUCLG1, TAF12, XRCC6, ILF3, MRPL58, TALDO1, NENF, HSD17B12, POLR2L, NFATC3, DPP7, CD8B, CD7, DMAC1, SCAND1, CCNG1, SMDT1,
SH3BP1, FLYWCH2, MAPK3, VPS28, HSP90AA1, RNPS1, MRPS34, CYLD, HLA-DQB1, LCK, MDH1, GSTO1, CD3E, TOMM40, MUS81, TNFSF12, CBX3, FKBP8, CLNS1A, DPP4, ZNF207, NUDC, CCL3L1, MRPS14, LAMTOR2,
KPNB1, GZMA, MYL6B, JPT1, HSCB, HSP90AB1, DBNL, ARL6IP4, SSR1, MKKS, KHSRP, RGS14, ICAM2, RWDD1, MSN, GRAP2, DENND6B, RTN4, CD74, RASSF2, OXA1L, LSM8, NDUFAF8, DTYMK, NUCB1,
TXNDC17, TRPT1, UTP11, UBXN1, MPG, RPA3, TIMM13, MAD2L1, PSMA3, BATF, UBE2A, TCP1, EIF3M, AP2M1, UQCRHL, SMIM26, KARS1, COPS3, SDHB, GLRX3, ACAA1, HCST, HNRNPD, ESYT1, TBCB,
AKR1B1, TMEM14EP, BATF3, METTL26, GPAA1, PTBP1, LSP1, NDUFV2, DDT, HINT1, SSRP1, UQCRB, ZNF580, NDUFAB1, CDK4, STX3, CHCHD10, GPX1, MAL, ACTL6A, ARL3, SLTM, AK6, RASA2, CLTB,
ACYP1, PSIP1, APOBEC3D, CD8B2, FKBP2, YWHAB, ACAA2, GHITM, PRDX5, NDUFB7, DAP3, TUBG1, RPS6KB2, JOSD2, SSU72, SQLE, GMNN, PRDX1, AK4, SERPINB1, IL2RA, E2F2, MZB1, LDHB, GNB1,
PEBP1, NDUFA2, IL2RG, ATP5ME, TSTD1, STK17B, PMVK, FXYD5, BAZ1B, ADAM19, PRKCB, CD63, INSIG1, EIF5, NKG7, SGO1, HSP90AA4P, NABP2, SF3B6, OSTC, NDUFA11, PTP4A2, DCXR, HSPD1, ACTR2,
TTF1, ARPC2, TIPRL, HINT2, APOBEC3F, SUB1, PMF1-BGLAP, ATP6V1F, PNP, PSMD14, CSDE1, MRPS33, ARL6IP5, PGAM1, FKBP1C, CREM, EFHD2, NOP53, LSM2, NSMF, IL4R, MRPL3, CALM2, SOD1, PRMT1,
PRDX6, CSF2, PSAT1, ZNF706, RPL22L1, MTCH2, TFAM, BSG, ST13P5, TMBIM6, RPL26, TMA16, PSME2, CIAO2B, COMMD4, HDAC1, MRPL37, NDUFS8, LRPAP1, SURF4, PHF20, FABP5, IFI27, INF2, UBE2V2,
ANXA6, ATP5F1E, COX6C, AIF1, UQCR10, MAD1L1, KRAS, KDELR2, DCLRE1C, GDI2, MRPL23, PYCR2, CCDC85B, TIMM9, WAS, APOBEC3G, TNFSF10, NSD2, BIN1, CIB1, FOXM1, CTDSP1, DDRGK1, HRAS, NAA38,
NPTX1, RFXANK, IL10RA, GBP2, ATP6V0E2, PFDN6, ITGB7, ATP5F1EP2, ITPA, IFI27L1, TXNL1, EIF2S3, TGFB1, LSM4, ATP5PO, PARVG, MRPL33, SF3B2, VMP1, UQCRH, SSB, SDHC, NDUFA12, NDUFB5, MMADHC,
VPS26B, YWHAZ, NDUFS4, PDLIM2, RAD51C, KIF5B, UBXN4, EIF3H, EDF1, RAB11A, DENND10, SUMO2, ABRACL, UFD1, PIH1D1, TMEM183A, NDUFB1, IARS1, SMIM12, CCDC107, EIF1, ARHGDIB, RPL30, RHOC, MDH2,
CAPG, NUDT8, RHEB, BAD, BCL2L12, LAT, RAB5IF, COXFA4, LCP2, ADSL, EIF3D, PPP6R1, ST13P4, SPCS3, CSK, RPL21, ID2, PSMC5, GRK2, WNK1, SUMO1, HDAC7, THOC7, POLR2H, UBE2I,
PPM1G, HSP90AB3P, IFITM2, ZDHHC24, PSMG1, RPL15, CCL3L3, CHAF1A, SLC20A1, PDCD2, CYRIB, OST4, XRCC5, TMEM147, HSPE1, PPIL3, DENND10P1, RNF5, EEF2, HNRNPA3, CD40LG, MFNG, RPS25, MYL12A, CELF1,
NUDT1, CCT5, CYC1, GLRX5, G6PD, UQCC2, FAM120A, RPL26L1, ATP5PD, PDLIM7, UBA1, PPIA, RPL14, ATG3, RCBTB2, RPS14, HSD17B10, UQCRFS1, ACAT2, HNRNPCL2, COX4I1, TPGS2, ATP5MC3, EIF3F, RAC2,
CHMP4B, NDUFB3, ANXA5, CAMTA1, PDAP1, CDC37, COMMD6, VPS29, SIGIRR, FKBP1A, DAXX, DDAH2, HLA-DRB3, GSTK1, SCP2, PSMB1, UGP2, SNRPA1, CHCHD5, PNPLA6, PECAM1, UBE2D3, SLIRP, MBOAT7, MTHFD2,
HNRNPUL2, UQCC3, CALM3, XRN2, DCAF7, SF3B5, MRPL17, PDLIM1, RBBP8, RPL35A, CUTA, SRA1, NDUFB8, NPRL2, IRAK1, PSENEN, S100A6, ANAPC11, MAP3K13, COMTD1, RPL22, VBP1, SEC61G, NOB1, LAT2,
HTATSF1, PPP4C, ARPC5, PTTG2, RPS4X, COX7A2, EIF4E2, EIF2S3B, RILP, S100A11, TPR, ANKRD39, EIF5AL1, PSMD7, CCL3, TMSB4X, NDUFA6, BLOC1S1, DAZAP1, CAPN2, LTA4H, DYNC2I2, MYG1, GTF3A, E2F1,
LASP1, COX7C, FLOT1, CD3D, CDCA8, COX7B, LMNB1, RPS9, ZNF511, PXMP2, JAGN1, PSD4, EIF4EBP2, GTF3C6, HNRNPA2B1, DOCK2, CCDC34, ATP5MG, EMC6, ZYX, SLC25A39, RPL23, MRPS15, SERP1, CYSTM1,
MRPS16, UBE2D2, GANAB, SGO2, ARPC1B, RPS27L, EIF3E, RPS19, RASGRP2, MIEN1, HIGD2B, TROAP, VMA21, ATP5MK, CLN6, COX20, EIF3G, TOP1, LOXL1, ENSA, SERBP1, MSI2, ATP6V0B, MICOS13, JTB,
REG4, LAMTOR5, CD320, GZMH, TDG, GZMM, RPL13A, KRT10, RAD51AP1, CCDC25, HNRNPCL4, PSMB4, RPS15, NCAPD2, TESC, TMEM14B, SUPT16H, SZRD1, NDUFAF3, MOCS2, CHMP2A, SMARCB1, MORF4L1, MRPL34, ZCRB1,
ZBTB32, KGD4, COMT, SH3BGRL3, PGP, CDKN2C, GGCT, SYNRG, DYNLT2B, ARL4C, MCTS1, OAZ1, DNAJC9, LRR1, CSTB, WDR76, HDDC2, CD5, CLPP, ETFB, BNIP3L, MRPL54, DHPS, ARPP19, PPIG,
OSTF1, LYPLA1, ACOT13, UBE2N, RAB1B, SSR3, PSTPIP1, NOP10, FAAP20, CIAO2A, PHB2, SRP9, CCNI, ACADVL, SRSF9, PSMD8, RNASEH2A, RACK1, HIKESHI, SUMO3, CCT7, TIMP1, SMARCA2, PRELID1, BRK1,
TPST2, SEC11A, ARF1, GBP1, FABP5P3, GET3, NDUFV1, TNFRSF12A, MRPL4, BAX, SF3B4, TPGS1, RPS27A, CHCHD3, SSBP3, PYM1, DRAP1, COX6A1, SNRPB2, SMIM19, POLE4, RAD21, HADHA, BRD2, SPCS1,
TMEM14C, MEA1, BRCA1, TAF10, RNF181, AMZ2, CCT6A, ACTR3, PHF5A, POLR2F, SSNA1, ARRB2, RAB27A, CPNE1, FLOT2, HAVCR2, POP4, BID, HDGF, MRPL27, UPP1, MZT1, VCP, ETFA, ATRAID,
ACOT7, ACTG1, NAA20, NQO2, FDFT1, MGST2, MPP1, TMEM183BP, APOBEC3H, MCM3, PSMD4, H2AJ, DHX15, EXOSC3, RPL32, NONO, MRPS11, POC1B, TMA7B, GRHPR, MRPS5, SHMT2, HMOX2, DENND2D, POMP,
PRDX3, RHOA, TIMM17B, ACTN4, PPP1R7, FIS1, EZR, MBD2, VTI1B, TMEM219, GNG2, MRPL24, ZNHIT1, SEMA4D, PTGES3, SNX3, PSMG2, UBE2NL, ATP5MJ, NAA11, DESI1, PSMC4, KAT2B, ST13, COX14,
MLEC, YTHDF2, TKT, MESD, MRPL52

Gene set: PMC7455496-aaz7809 Table S2.xlsx-down Genes Upon coculture-TCR CD8 TCR8 CD8
Study: PMC7455496
